# GRK1 (G protein-coupled receptor kinase 1)

Organism: Homo sapiens
Source: KEA3, PIPs library
Content: binding partners predicted by PIPs

Interacting proteins (18):
- CAMKK1 (calcium/calmodulin dependent protein kinase kinase 1)
- COPA (coat protein complex I subunit alpha)
- DLG1 (discs large MAGUK scaffold protein 1)
- FOS (Fos proto-oncogene, AP-1 transcription factor subunit)
- FOSL2 (FOS like 2, AP-1 transcription factor subunit)
- FYN (FYN proto-oncogene, Src family tyrosine kinase)
- IQGAP1 (IQ motif containing GTPase activating protein 1)
- IQGAP2 (IQ motif containing GTPase activating protein 2)
- ITPKA (inositol-trisphosphate 3-kinase A)
- MAP2K1 (mitogen-activated protein kinase kinase 1)
- MAP2K2 (mitogen-activated protein kinase kinase 2)
- MAPK3 (mitogen-activated protein kinase 3)
- MYF5 (myogenic factor 5)
- NOS2 (nitric oxide synthase 2)
- NRAS (NRAS proto-oncogene, GTPase)
- PIK3R2 (phosphoinositide-3-kinase regulatory subunit 2)
- RELA (RELA proto-oncogene, NF-kB subunit)
- YWHAB (tyrosine 3-monooxygenase/tryptophan 5-monooxygenase activation protein beta)
